Organism: Homo sapiens
Source: miEAA, miRWalk GO mature

microRNAs (20):
hsa-miR-935, hsa-miR-346, hsa-miR-192-5p, hsa-miR-320a-3p, hsa-miR-140-5p, hsa-miR-92a-3p, hsa-miR-331-3p, hsa-miR-877-3p, hsa-miR-324-5p, hsa-miR-215-5p, hsa-miR-212-3p, hsa-miR-16-5p, hsa-miR-335-5p, hsa-miR-98-5p, hsa-miR-25-3p, hsa-miR-26b-5p, hsa-miR-148b-3p, hsa-let-7f-5p, hsa-miR-15a-5p, hsa-miR-17-5p

microRNA set: GO0071320 cellular response to camp
